GO0045869 negative regulation of retroviral genome replication
Homo sapiens, miEAA, miRWalk GO mature

microRNAs (22):
hsa-let-7a-5p hsa-let-7b hsa-let-7b-5p hsa-let-7c hsa-let-7c-5p hsa-let-7d-5p hsa-let-7e hsa-let-7e-5p hsa-let-7f-5p hsa-let-7g hsa-let-7g-5p hsa-miR-125b-5p hsa-miR-185-5p hsa-miR-204-5p hsa-miR-26a-5p hsa-miR-26b-5p hsa-miR-34a-5p hsa-miR-34b-3p hsa-miR-34c-5p hsa-miR-370-3p hsa-miR-760 hsa-miR-98-5p
